# Ellis-Van Creveld syndrome

Organism: Homo sapiens
Source: Alliance of Genome Resources disease annotations
Evidence codes: IAGP association of genotype and phenotype; IEA electronic annotation

A syndrome characterized by short limbs, short ribs, postaxial polydactyly, dysplastic nails and teeth, and in many patients congenital cardiac defects that has material basis in homozygous or compound heterozygous mutation in either the EVC or EVC2 gene on chromosome 4p16.2.

Associated genes (3):
- WDR35 (WD repeat domain 35): implicated, IAGP PMID:25908617
- EVC (EvC ciliary complex subunit 1): implicated, IAGP PMID:10700184; IAGP; IAGP PMID:29229899; 1 more | implicated via orthology, IEA based on Evc (Mmu)
- EVC2 (EvC ciliary complex subunit 2): implicated, IAGP PMID:12571802; IAGP | implicated via orthology, IEA based on Evc2 (Mmu)

Further genes annotated to more specific terms (1):
IFT140

Identifier: DOID:12714
Synonyms: Chondroectodermal Dysplasia; chondroectodermal dysplasias; Ellis-Van Creveld dysplasia; EVC; mesoectodermal dysplasia; mesoectodermal dysplasias
Parent terms: is a autosomal recessive disease; is a ectodermal dysplasia; is a osteochondrodysplasia
Child terms with annotated genes: asphyxiating thoracic dystrophy 1 (1)
